Organism: Xenopus laevis
Source: Alliance of Genome Resources disease annotations
Evidence codes: IEA electronic annotation

Associated genes (2):
- lsm7.L (LSM7 homolog, U6 small nuclear RNA and mRNA degradation associated L homeolog): implicated via orthology, IEA based on LSM7 (Hsa)
- lsm7.S (LSM7 homolog, U6 small nuclear RNA and mRNA degradation associated S homeolog): implicated via orthology, IEA based on LSM7 (Hsa)

Disease: leukodystrophy and cerebellar atrophy
A leukodystrophy characterized by neurodevelopmental defects, leukodystrophy, and cerebellar atrophy that has material basis in homozygous or compound heterozygous mutation in the LSM7 gene on chromosome 19p13.
Identifier: DOID:0070800
Synonyms: LDCA
Parent terms: is a autosomal recessive disease; is a leukodystrophy; is a cerebellar disease; is a Neurodevelopmental Disorders
